Organism: Homo sapiens
Source: Gene Ontology annotations
Aspect: biological process
Evidence codes: IEA electronic annotation

Genes annotated directly (1):
- POR (cytochrome p450 oxidoreductase): involved in, IEA

GO term: positive regulation of growth plate cartilage chondrocyte proliferation
Any process that increases the rate, frequency, or extent of the multiplication or reproduction of chondrocytes in a growing endochondral bone, resulting in the expansion of a cell population.
Identifier: GO:0061913
Parent terms: is a regulation of growth plate cartilage chondrocyte proliferation; is a positive regulation of cell population proliferation
Regulates: positively regulates growth plate cartilage chondrocyte proliferation
